thiol-dependent ubiquitinyl hydrolase activity (GO:0036459)
Caenorhabditis elegans, WormEnrichr library Coexpression Predicted GO Molecular Function 2018

Set type: genes predicted for the term from their co-expression with genes already linked to it

Genes (139):
- kin-18 (Serine/threonine-protein kinase SULU)
- dscc-1 (Sister chromatid cohesion protein DCC1)
- rnp-8 (RRM domain-containing protein)
- F55A11.4 (EF-hand domain-containing protein)
- parp-1 (Poly)
- npp-10 (Nuclear pore complex protein Nup98)
- him-1 (Structural maintenance of chromosomes protein 1)
- scc-1 (Sister chromatid cohesion protein 1)
- rcor-1 (REST corepressor rcor-1)
- sin-3 (Paired amphipathic helix protein sin-3)
- aka-1 (FYVE-type domain-containing protein)
- abi-1 (SH3 domain-containing protein)
- ima-2 (Importin subunit alpha-2)
- ZK973.1 (S1 motif domain-containing protein)
- ythc-2 (putative ATP-dependent RNA helicase spindle-E)
- puf-6 (Pumilio domain-containing protein 6)
- wrn-1 (ATP-dependent helicase wrn-1)
- dhhc-6 (Palmitoyltransferase)
- vps-26 (Vacuolar protein sorting-associated protein 26)
- snpc-1.2 (SNAPc (Small Nuclear RNA Activating Complex) homolog)
- ima-1 (Importin subunit alpha-1)
- hop-1 (Presenilin hop-1)
- mex-1 (C3H1-type domain-containing protein)
- hira-1 (Protein HIRA;Protein HIRA-like C-terminal domain-containing protein)
- plk-1 (Serine/threonine-protein kinase plk-1)
- nmy-2 (Myosin-11)
- tim-1 (Protein timeless homolog)
- wdr-4 (tRNA (guanine-N(7)-)-methyltransferase non-catalytic subunit)
- cas-2 (C-CAP/cofactor C-like domain-containing protein)
- rpn-2 (26S proteasome non-ATPase regulatory subunit 1)
- cpb-3 (Cytoplasmic polyadenylation element-binding protein 3)
- wago-1 (Argonaute protein wago-1)
- nish-1 (PX domain-containing protein)
- natc-1 (Protein MAK10 homolog)
- age-1 (Phosphatidylinositol 3-kinase age-1)
- msh-2 (DNA mismatch repair proteins mutS family domain-containing protein)
- orc-1 (Origin recognition complex subunit 1)
- cdc-7 (non-specific serine/threonine protein kinase)
- rpt-5 (26S protease regulatory subunit 6A)
- him-18 (SAP domain-containing protein)
- mex-5 (Zinc finger protein mex-5)
- aap-1 (SH2 domain-containing protein)
- mre-11 (Double-strand break repair protein mre-11)
- dut-1 (dUTP diphosphatase)
- rga-3 (Rho-GAP domain-containing protein)
- ego-1 (RNA-directed RNA polymerase)
- tbcd-1 (Tubulin-specific chaperone D)
- him-3 (HORMA domain-containing protein)
- exo-1 (Exonuclease 1)
- marc-3 (E3 ubiquitin-protein ligase marc-3)
- rtel-1 (Regulator of telomere elongation helicase 1 homolog)
- eri-1 (3'-5' exonuclease eri-1)
- drsh-1 (Ribonuclease 3)
- cku-70 (Ku domain-containing protein)
- ufd-3 (PUL domain-containing protein;Ubiquitin fusion degradation protein 3 homolog)
- edc-3 (DFDF domain-containing protein)
- met-2 (Histone-lysine N-methyltransferase met-2)
- exo-3 (DNA-(apurinic or apyrimidinic site) endonuclease;exodeoxyribonuclease III)
- clk-2 (Telomere length regulation protein clk-2)
- sart-3 (Spliceosome associated factor 3, U4/U6 recycling protein)
- prg-1 (Piwi-like protein 1)
- lex-1 (Tat-binding homolog 7)
- F40F8.11 (NADAR domain-containing protein)
- chl-1 (ATP-dependent DNA helicase chl-1)
- glh-3 (ATP-dependent RNA helicase glh-3)
- puf-7 (Pumilio domain-containing protein 7)
- F44B9.8 (putative replication factor C subunit 5)
- gld-3 (Defective in germ line development protein 3)
- npp-9 (Nuclear Pore complex Protein)
- air-1 (Aurora kinase)
- nfx-1 (Transcriptional repressor NF-X1 homolog)
- samp-1 (Transmembrane protein 201 homolog)
- cgh-1 (ATP-dependent RNA helicase cgh-1)
- gla-3 (C3H1-type domain-containing protein)
- erl-1 (Erlin)
- tdpt-1 (5'-tyrosyl-DNA phosphodiesterase)
- dna-2 (DNA replication ATP-dependent helicase/nuclease DNA2)
- usp-46 (Ubiquitin carboxyl-terminal hydrolase 46)
- inx-14 (Innexin-14)
- daf-18 (Phosphatidylinositol 3,4,5-trisphosphate 3-phosphatase and dual-specificity protein phosphatase daf-18)
- oma-2 (CCCH-type zinc finger protein oma-2)
- pgap-1 (GPI inositol-deacylase)
- npp-14 (Nuclear pore complex protein 14)
- pgs-1 (CDP-diacylglycerol--glycerol-3-phosphate 3-phosphatidyltransferase)
- atx-3 (Ataxin-3 homolog)
- cye-1 (G1/S-specific cyclin-E)
- K12D12.5 (RNase H domain-containing protein)
- pold-1 (DNA polymerase delta catalytic subunit)
- acl-11 (Phospholipid/glycerol acyltransferase domain-containing protein)
- uba-1 (E1 ubiquitin-activating enzyme)
- ari-1.4 (Ariadne domain-containing protein;RBR-type E3 ubiquitin transferase)
- C27D9.1 (F-box domain-containing protein)
- glp-1 (glp-1/Notch intracellular domain)
- cdc-48.1 (Transitional endoplasmic reticulum ATPase homolog 1)
- pash-1 (DRBM domain-containing protein)
- mes-4 (Histone-lysine N-methyltransferase mes-4)
- rpt-1 (26S proteasome regulatory subunit 7)
- C17G10.1 (uS12 prolyl 3-hydroxylase)
- cec-10 (Chromo domain-containing protein)
- zyg-11 (Early embryogenesis protein zyg-11)
- pos-1 (RNA-binding protein pos-1)
- cdc-25.1 (M-phase inducer phosphatase cdc-25.1)
- rpt-2 (putative 26S proteasome regulatory subunit 4)
- spn-4 (RRM domain-containing protein)
- sep-1 (Separin homolog sep-1)
- aos-1 (SUMO-activating enzyme subunit aos-1)
- mes-1 (Protein mes-1)
- ehbp-1 (EH domain-binding protein 1)
- F52B5.2 (Protein kinase domain-containing protein)
- cpna-3 (VWFA domain-containing protein)
- tbc-2 (PH domain-containing protein)
- mex-6 (Zinc finger protein mex-6)
- rrf-3 (RNA-directed RNA polymerase)
- wee-1.3 (Membrane-associated tyrosine- and threonine-specific cdc2-inhibitory kinase wee-1.3)
- mut-7 (Exonuclease mut-7)
- zipt-7.1 (Zinc transporter zipt-7.1)
- pole-1 (DNA polymerase epsilon catalytic subunit)
- bath-42 (BTB and MATH domain-containing protein 42)
- mct-5 (Major facilitator superfamily (MFS) profile domain-containing protein)
- cep-1 (Transcription factor cep-1)
- sel-5 (Serine/threonine-protein kinase sel-5)
- msh-6 (DNA mismatch repair protein)
- rpn-1 (26S proteasome non-ATPase regulatory subunit 2)
- zyg-9 (Zygote defective protein 9)
- xpf-1 (DNA repair endonuclease XPF)
- hpr-17 (uncharacterized protein)
- drp-1 (Dynamin-1-like protein drp-1)
- cyb-2.2 (Cyclin N-terminal domain-containing protein)
- ooc-3 (Chloride channel CLIC-like protein 1)
- eif-2A (Eukaryotic translation initiation factor 2A)
- rad-51 (DNA repair protein RAD51 homolog)
- tbp-1 (TATA-box-binding protein)
- cyb-2.1 (G2/mitotic-specific cyclin-B)
- T16G12.6 (Exportin-T)
- inx-22 (Innexin)
- fem-2 (Protein phosphatase fem-2)
- puf-8 (PUM-HD domain-containing protein)
- fsn-1 (F-box/SPRY domain-containing protein 1)
- gtf-2H3 (General transcription factor IIH subunit 3)
